# PMC9860170-mmc2.xlsx-4 - PSCAN Up With age-Unnamed 6

Organism: Homo sapiens
Source: Enrichr library Rummagene signatures
Set type: gene sets mined from supplementary tables of open-access papers
Resource: https://rummagene.com/

Labelled up (39):
ATF4, BARHL1, CEBPG, E2F3, E2F7, E2F8, ESRRA, ESRRB, HOXA13, HOXB13, MEIS2, MEIS3, MEIS3P1, MEIS3P2, MYBL2, NFATC1, NFATC2, NFATC3, NR5A1, OVOL2, PKNOX1, POU4F2, REL, RELA, RORC,
SIX2, SMAD3, SMAD5, SOX4, TP53, VDR, YY1, YY2, ZBTB32, ZFP42, ZNF124, ZNF136, ZNF670, ZSCAN29

Study: PMC9860170
